PRPF4B (pre-mRNA processing factor kinase PRP4K)
Homo sapiens, KEA3, PhosphoNetworks.rawKSI library

Content: substrates found on protein microarrays (PhosphoNetworks)

Substrates (37):
CAMKK1, COPS6, CSRP3, DSE, FOXN3, GNA12, GPBP1L1, HIRIP3, HMGN3, KLHL25, LIG1, MAGEA12, MAPK7, MBNL3, MDFI, MLX, MYRF, NFATC3, NOC2L, NUP107, PDS5A, PGM1, PINX1, PRKAR1A, PRNP,
RET, RPS6KA2, RRAGC, SOX10, SSBP4, TRIM24, UHMK1, VAMP3, ZDHHC11, ZHX1, ZNF280B, ZNF485
